Organism: Drosophila melanogaster
Source: Gene Ontology annotations
Aspect: biological process
Evidence codes: IDA direct assay; IGI genetic interaction; IMP mutant phenotype

Genes annotated directly (4):
- Arf6 (ADP ribosylation factor 6): involved in, IGI with Efa6 PMID:28607459
- sca (scabrous): involved in, IMP PMID:21499254
- Efa6 (Exchange factor for Arf 6): involved in, IGI with Arf6 PMID:28607459
- Clic (Chloride intracellular channel): involved in, IDA PMID:22239914

Further genes annotated to more specific terms (111):
AcCoAS, Adh, Agpat2, Akap200, Aldh, amn, apt, Arfip, aru, ash2, Atat, Bacc, bel, Blimp-1, br, Brca2, BRWD3, Cam, CASK, ccb, CG17734, cher, Crz, CrzR, CTCF,
Cyp6d2, dlg1, dnc, DopEcR, dpr9, Drat, EcR, Egfr, Eip75B, Fas2, ftz-f1, Gbs-70E, Gclm, geko, hang, hfw, hid, homer, hppy, Idh3b, inaC, Itpr, Jhe, Jwa, Kdm3,
Kdm5, klg, Kr-h1, kra, kto, Ku80, l(3)psg2, lncRNA:let7C, lush, MED24, mir-100, mir-125, mir-965, mir-let7, moody, mura, Nmdar1, NO66, Nup98-96, Oatp74D, Orco, Pak, ph-p, Pka-C1, Pka-R1,
Pka-R2, Pkc98E, Ptp52F, pum, pxb, rept, rho, rig, rl, rogdi, rpr, rut, S, scb, Sec13, Set2, Shmt, Sirt1, slpr, spi, Spn27A, su(Hw), swi2, Syn, Tao,
Tbh, Tdc1, TP53INP, Trf2, Trl, trr, usp, Utx, vap, Vrp1, vsg

GO term: response to alcohol
Any process that results in a change in state or activity of a cell or an organism (in terms of movement, secretion, enzyme production, gene expression, etc.) as a result of an alcohol stimulus.
Identifier: GO:0097305
Parent terms: is a response to oxygen-containing compound
Child terms with annotated genes: response to ecdysone (40); response to ethanol (71); cellular response to alcohol (24); response to camptothecin (2)
